G401
Homo sapiens, Harmonizome dataset CCLE Cell Line Gene Expression Profiles

A human cell line derived from a pediatric patient initially classified as Wilm's tumor, reclassified as deriving from a rhabdoid tumor of the kidney (Experimental Factor Ontology, EFO_0002179)

Set type: cell line
Association: gene-cell line associations by differential expression of gene across cell lines
Measurement: gene expression by microarray

High expression (392):
PRKG1, C2orf80, FMO1, HSPB2, FGFBP3, WFIKKN1, ZFYVE26, LTB4R2, LHX6, AQR, RIMS2, DPCD, LMX1B, UBE4B, DAO, LGI1, CD177, SYT14, MAP2K5, HTR7P1, RBPJ, CGNL1, TMEM178A, MAP9, CTSF,
CRY1, CTNNBIP1, USP51, PALM3, MPP2, GABRA5, TMEM201, PSG3, ACTN3, GCNT4, DMRTA1, LIN28A, GCHFR, AIFM3, SLC8A1, MIOS, LOC440028, PGK2, FOXB1, ZNF214, DPYS, COL9A1, GSG1, PSG9, TDRP,
NXPH3, HPS3, FAM169A, LOC284865, FAM110D, DIXDC1, KCNJ4, HSD17B14, PDHB, F2RL2, FAM110B, SEBOX, KIDINS220, SNCA, TUBBP5, KCNAB1, NQO2, CA14, MYOC, ADRA1B, RGS9BP, PSG11, DBF4B, RHOBTB1, FGFR2,
LIN28B, MEIS3, ATP2A1, ARK2N, ZSCAN10, STX18, AQP8, TMEM190, MACO1, HSBP1, IP6K3, IGDCC3, ZNF770, BTRC, CA11, LINC00052, HOATZ, CRYGC, TMEM237, FGF11, CCDC8, SPAG17, ZIC5, PROCR, SIK2,
NUPR1, MEIOB, PRMT6, ZBTB9, SAMD11, NMRK2, ZFP64, DCSTAMP, LSAMP-AS1, IQCH, RFPL1, NMNAT1, ALS2, PRTG, LOC441666, PWWP2A, MICU3, POLL, MSX1, CCDC160, SPAG6, LOC100132735, PSMD1, IQCF2, LOC100287015,
HMGA2, SALL4, PKDREJ, FBXO28, CCT8, COL11A1, IL17RD, PPP2R1B, ABCG2, GBX2, SKIC8, OR5P2, RTN4R, MMRN1, KCNJ2-AS1, MEOX1, TMEM160, FHAD1, LBX1, SPEF1, RBPMS2, KCNJ2, LOC100507634, GPHA2, NIPA1,
TP53I11, ABTB3, GRIN3B, HMGCR, RTN4RL1, SBF2, MBL2, ELAPOR2, SAE1, HABP4, LZTS2, PRDM16, PALMD, MED28, LOC100499489, PCDHAC2, ZSCAN4, OTX2-AS1, L3MBTL3, ERI1, IDH1, OTX2, LINC01565, GPC3, KIF25-AS1,
DLX4, NEBL, COL26A1, DFFA, BLVRA, AARS2, ALG9, PLPPR4, NOP10, LARS2, RPL13AP17, ZCCHC3, LSAMP, FGF20, PGRMC1, PHF23, ANGPT2, DNM3OS, ATOH7, ZFR2, KAZALD1, TSPAN10, ZNF106, NTNG1, FZD2,
PYGM, SPATS1, FAM234B, AAGAB, SPOP, TNKS2, C15orf61, NOS3, CRYAB, LINGO1, FGF8, RBPJL, CALY, RPRM, CHD4, DYM, CYB5R5, TNNI1, FBXO36, RAB9BP1, PDE6H, SSBP4, BRD3OS, PLPPR5, PSG1,
WIF1, KCTD6, HEXB, MAPK12, GEM, NAT14, HOXB13, MME, GSX2, R3HDML, CRABP2, STARD6, CCDC89, SPMAP1, ATPAF2, PRDM8, GAD1, ADCY8, TECTA, PDE11A, ARSI, SPATA2L, AGTPBP1, RAD51B, CEP78,
DLX3, FBXL19, FERMT2, GPR162, SOST, CEACAM8, TMEM151B, HACE1, DUSP3, DNAAF11, ATP6V0A1, NEUROG3, SNRNP70, RIMBP2, PMPCA, BAX, EXTL1, POU2F1, TNMD, TP53BP2, FGF3, SNRPF, PRDM4, AHCYL2, EGFL6,
FZD5, ZBTB46, NYNRIN, RIDA, FLT4, ZCCHC9, CERS1, NR2F6, HS6ST2, SMAD6, LIM2, SEMA6B, EML4, GPR20, HEBP1, FKBP1B, SKIDA1, ZNF207, OLFML1, TAF15, LURAP1, DYNC2H1, FUS, EDDM3A, CAMK1G,
FIGN, DRC3, HES7, SLC25A2, ADARB1, ELOVL4, MRPS6, ALPG, CPAMD8, DLGAP2, C19orf81, CNNM2, ARMC9, DNAJC11, LCA5, RTP1, SLC25A33, CCDC81, PSG2, CST9, ID3, PEX26, GLMN, PFAS, HAPLN2,
DLX2, ELP5, ZBTB8B, PDE4C, SIX5, SH2D5, CACNA1G, ADAT3, LCMT1, DAPK2, AGBL5, IQGAP2, ZNF521, BASP1-AS1, C20orf96, RMDN3, SLC49A3, GPM6B, TNNC2, LOC100505985, UCA1, SEC61A2, LAYN, WNT2B, CHD5,
KRTAP1-3, APOE, EFNB3, ZFTA, IGFN1, MYF5, EPOP, BIRC7, WDR82, GLRX3, CROCC, GLIS3-AS1, GTF3C4, IDO2, DPP6, RNF167, LAG3, TBX1, CIAPIN1, ACACA, LEMD3, TMEM9, ADAM11, PIERCE1, GNPNAT1,
SERPINF1, LIN7B, NLGN4Y, C5, LIPE, TTC1, ZNF483, HOXC9, GYG1, FAM13A, ADSL, LINC00486, ASMTL, NEFH, CLEC4M, LINC01590, ZCCHC14

Low expression (181):
LINC00851, DDT, BBX, CABIN1, KLHL2, TMEM65, ITPRID2, LCMT2, GSTK1, PPP3CA, RNF148, NUP210P1, MRFAP1L1, SMARCB1, RCCD1, CCL4, CD47, TSPEAR, STK39, TSPAN11, TICAM1, CUL9, MIF, NIN, SSTR5,
TSHZ1, SERPINA6, STK17B, DAAM1, TSC22D3, ZNF512, TBX19, SOX4, BTG1, RIOX1, NEK7, COL25A1, LYSMD2, CEP41, PLSCR1, PARP12, GLRX, NRSN1, NFIL3, SAXO1, LOC100131347, GJB4, PDLIM5, NABP2, PTGR3,
P4HTM, ZHX2, SLURP1, SH3RF1, CRYBG3, CCDC125, ALOX5AP, AFTPH, TSHB, ABHD17C, ZSCAN16, FGF1, LINC00540, IFNAR2, ARMCX4, XDH, LPAL2, ZNF488, CDHR1, CARMIL1, MLKL, TDRD7, NAB1, ART4, MAPDA,
CTSC, SFTPA2, DIRC1, KCNH8, ARHGAP31, ZBTB41, ZSWIM6, PDLIM1, YPEL3, RWDD2B, TSPAN13, HTN1, CD83, CDC25B, NKAIN3, ABCG8, ACADS, DNASE1L3, CPEB2, ITGA11, SLC2A11, GNA14, CDH22, ZCCHC18, TRAF5,
C1orf116, ICOS, NLRX1, MRI1, GGH, LOC401176, CDKL5, SMCP, LOC100379224, PAM, ZNRF2, JMJD8, DKK2, MYD88, PMAIP1, S100A11, CDC42EP3, PPP1R16B, FUT4, SP140, NMI, FXYD7, TMEM64, MAP3K5, ADAM21,
SLC13A5, IAH1, CHD7, TNFSF15, PLD5, CHCHD10, PARP8, ACTL9, PLA2G4C, GCA, ADAMTS9, OXR1, LOC285627, AFF1, LOC400794, MFSD6, PTER, LDAF1, SERPINB8, NEDD4L, ROR1, CD46, PCGF5, IL10RB, ABHD16B,
SLA2, PHACTR3, ZNF234, VDR, TGOLN2, CSHL1, TEKT2, LRG1, ENKD1, ALCAM, B3GNT9, GRB10, VSIR, NKAPP1, FOLH1, MGST2, NPY, BANF2, MAP3K13, MB21D2, SUN2, MEI1, VIT, MYLIP, SLC25A45,
FGL1, MID1IP1, NME6, DENND3, PRKD3, ATXN1
